Disease: autosomal recessive osteopetrosis 6
Species: Rattus norvegicus
Database: Alliance of Genome Resources disease annotations
Description: An osteopetrosis characterized by autosomal recessive inheritance of that has material basis in mutation in the PLEKHM1 gene on chromosome 17q21.31.
Identifier: DOID:0110945
Synonyms: OPTB6; Osteopetrosis, Autosomal Recessive, Intermediate Form
Parent terms: is a autosomal recessive disease; is a osteopetrosis
Evidence codes: IEA electronic annotation

Associated genes (1):
- Plekhm1 (pleckstrin homology and RUN domain containing M1): implicated via orthology, IEA based on PLEKHM1 (Hsa), Plekhm1 (Mmu)
